Organism: Homo sapiens
Source: Enrichr library PFOCR Pathways 2023
Set type: genes read from a pathway figure of a published paper
Resource: https://pfocr.wikipathways.org/

Genes (12):
- APP (amyloid beta precursor protein)
- COBL (cordon-bleu WH2 repeat protein)
- DAP (death associated protein)
- FES (FES proto-oncogene, tyrosine kinase)
- GRAP (GRB2 related adaptor protein)
- LIPA (lipase A, lysosomal acid type)
- LIPE (lipase E, hormone sensitive type)
- MET (MET proto-oncogene, receptor tyrosine kinase)
- PTH (parathyroid hormone)
- RPE (ribulose-5-phosphate-3-epimerase)
- TKT (transketolase)
- TYR (tyrosinase)

Gene list: PMC4122945 F6
Study: PMC4122945
